Organism: Homo sapiens
Source: miEAA, NPInter mature

microRNAs (1):
hsa-miR-106a-3p

microRNA set: AC006947.1
